# GCM1 (GCM transcription factor 1)

Organism: Homo sapiens
Source: TFLink, small-scale evidence

Targets (4):
- ERVFRD-1 (endogenous retrovirus group FRD member 1, envelope): inferred by curator [TRRUST]; PMID 20484742, 29087512
- ERVW-1 (endogenous retrovirus group W member 1, envelope): inferred by curator [TRRUST]; PMID 24478419, 29087512, 19692500
- MFSD2A (MFSD2 lysolipid transporter A, lysophospholipid): inferred by curator [TRRUST]; PMID 20484742, 29087512
- PGF (placental growth factor): inferred by curator [TRRUST]; PMID 29087512, 18160678
